# chemical compound accumulation: absent (calcium(2+))

Organism: Saccharomyces cerevisiae S288C
Source: Saccharomyces Genome Database phenotype annotations

Genes whose perturbation gives this phenotype (2):
- MID1 (Mid1p): null, classical genetics PMID:16202999
- PLC1 (phosphatidylinositol phospholipase C): null, classical genetics, glucose stimulation of nutrient-starved cells PMID:12044885

Parent terms: is a chemical compound accumulation: absent
